nephrolithiasis
Mus musculus, Alliance of Genome Resources disease annotations

A kidney disease characterized by the formation of stoney concentrations in the kidneys.

Identifier: DOID:585
Synonyms: calcium oxalate urolithiasis; calculus of kidney and ureter; stone - kidney/ureter; UAN
Parent terms: is a urolithiasis; is a kidney disease
Child terms with annotated genes: Dent disease (4); calcium oxalate nephrolithiasis (22); uric acid nephrolithiasis (3)
Evidence codes: IEA electronic annotation

Associated genes (14):
- Cat (catalase): implicated via orthology, IEA based on Cat (Dme)
- Pdgfra (platelet derived growth factor receptor, alpha polypeptide): implicated via orthology, IEA based on Pvr (Dme)
- Gsr (glutathione reductase): marker via orthology, IEA based on Gsr (Rno)
- Tgfb1 (transforming growth factor, beta 1): marker via orthology, IEA based on Tgfb1 (Rno)
- Yap1 (yes-associated protein 1): implicated via orthology, IEA based on yki (Dme)
- Kdr (kinase insert domain protein receptor): implicated via orthology, IEA based on Pvr (Dme)
- Slc34a1 (solute carrier family 34 (sodium phosphate), member 1): implicated via orthology, IEA based on SLC34A1 (Hsa)
- Casr (calcium-sensing receptor): implicated via orthology, IEA based on CASR (Hsa)
- Slc9a3 (solute carrier family 9 (sodium/hydrogen exchanger), member 3): implicated via orthology, IEA based on Nhe2 (Dme)
- Flt1 (FMS-like tyrosine kinase 1): implicated via orthology, IEA based on Pvr (Dme)
- Rgs14 (regulator of G-protein signaling 14): implicated via orthology, IEA based on RGS14 (Hsa)
- Flt4 (FMS-like tyrosine kinase 4): implicated via orthology, IEA based on Pvr (Dme)
- Wwtr1 (WW domain containing transcription regulator 1): implicated via orthology, IEA based on yki (Dme)
- Slc9a5 (solute carrier family 9 (sodium/hydrogen exchanger), member 5): implicated via orthology, IEA based on Nhe2 (Dme)

Further genes annotated to more specific terms (26):
- Ca2 (carbonic anhydrase 2)
- Nherf2 (NHERF family PDZ scaffold protein 2)
- Ocrl (OCRL, inositol polyphosphate-5-phosphatase)
- Ambp (alpha 1 microglobulin/bikunin precursor)
- Fn1 (fibronectin 1)
- Tlr2 (toll-like receptor 2)
- Oxgr1 (oxoglutarate (alpha-ketoglutarate) receptor 1)
- Bglap (bone gamma carboxyglutamate protein)
- Clcn5 (chloride channel, voltage-sensitive 5)
- Il1rn (interleukin 1 receptor antagonist)
- Pth (parathyroid hormone)
- Spp1 (secreted phosphoprotein 1)
- Nherf1 (NHERF family PDZ scaffold protein 1)
- Pdzk1 (PDZ domain containing 1)
- Cd44 (CD44 antigen)
- Tlr4 (toll-like receptor 4)
- Mpo (myeloperoxidase)
- Mgp (matrix Gla protein)
- Nherf4 (NHERF family PDZ scaffold protein 4)
- Clcn4 (chloride channel, voltage-sensitive 4)
- F2 (coagulation factor II)
- Bglap3 (bone gamma-carboxyglutamate protein 3)
- Zfp365 (zinc finger protein 365)
- Clcn3 (chloride channel, voltage-sensitive 3)
- Slc26a1 (solute carrier family 26 (sulfate transporter), member 1)
- Bglap2 (bone gamma-carboxyglutamate protein 2)
